GOMF_PEPTIDASE_REGULATOR_ACTIVITY
Mus musculus, MSigDB 2026.2.Mm, GO molecular function

peptidase regulator activity

Exact source: GO:0061134

Members (280):
A2m, A2ml1, Abca2, Acrbp, Adrm1, Adrm1b, Agrn, Agt, Ahsg, AI182371, Aim2, Ambp, Anxa2, Apaf1, Aph1a, Aph1b, Aph1c, Aplp2, App, Arrb1, Atp2a3, Bad, Bcl10, Bin1, Birc6,
Bst2, C3, C4a, C4b, Capn2, Casp8, Casp8ap2, Cast, Cav1, Cd109, Cflar, Clpx, Col28a1, Col6a3, Col7a1, Crb2, Crim1, Csn2, Cst11, Cst12, Cst13, Cst3, Cst5, Cst6, Cst7,
Cst8, Cst9, Csta1, Csta2, Csta3, Cstb, Cstdc1, Cstdc2, Cstdc4, Cstdc5, Cstdc6, Cstl1, Ctla2b, Ctsc, Ctsh, Dmwd, Elp2, Eppin, Fam210a, Fbln1, Fetub, Fn1, Fst, Furin, Gapdh,
Gapdhrt, Gapdhrt2, Gbp2, Gbp2b, Gbp5, Gm10267, Gm36368, Gpc3, Hc, Hrg, Hspd1, Itih1, Itih2, Itih3, Itih4, Itih5, Itih6, Kng1, Kng2, Lgmn, Ltf, Lxn, Malt1, Mansc4, Men1,
Mmp25, Mug1, Mug2, Mug5, Naip1, Naip2, Naip5, Naip6, Ncstn, Ngf, Ngp, Nkx3-1, Nlrc4, Nlrp1a, Nlrp1b, Nlrp2, Nlrp3, Nol3, Nrdc, Papln, Park7, Pcolce, Pcolce2, Pcsk1n, Pcsk5,
Prnp, Prss22, Psenen, Psmd14, Psme1, Psme2, Psme3, Psme4, Psmf1, Pttg1, Pycard, Pzp, Rack1, Rarres1, Reck, Renbp, Rock2, Serpina10, Serpina11, Serpina12, Serpina16, Serpina1a, Serpina1b, Serpina1c, Serpina1d,
Serpina1e, Serpina1f, Serpina3a, Serpina3b, Serpina3c, Serpina3f, Serpina3g, Serpina3i, Serpina3j, Serpina3k, Serpina3m, Serpina3n, Serpina5, Serpina6, Serpina7, Serpina9, Serpinb11, Serpinb12, Serpinb13, Serpinb1a, Serpinb1b, Serpinb1c, Serpinb2, Serpinb3a, Serpinb3b,
Serpinb3c, Serpinb3d, Serpinb5, Serpinb6a, Serpinb6b, Serpinb6c, Serpinb6d, Serpinb6e, Serpinb7, Serpinb8, Serpinb9, Serpinb9b, Serpinb9c, Serpinb9d, Serpinb9e, Serpinb9f, Serpinb9g, Serpinb9h, Serpinc1, Serpind1, Serpine1, Serpine2, Serpine3, Serpinf1, Serpinf2,
Serping1, Serpinh1, Serpini1, Serpini2, Sfrp2, Simc1, Slco1a7, Slco1a8, Slco5a1, Slco6d1, Slpi, Smr2, Smr2l, Smr3a, Snca, Sorl1, Spink1, Spink10, Spink12, Spink14, Spink2, Spink4, Spink5, Spink6, Spink7,
Spint1, Spint2, Spint3, Spint4, Spint5, Spock1, Spock2, Spock3, Stfa1, Stfa2, Stfa2l1, Stfa3, Svbp, Tank, Tfpi, Tfpi2, Tgfb1, Thbs1, Tifab, Timm50, Timp1, Timp2, Timp3, Timp4, Tnfrsf10b,
Uchl5, Umodl1, Usp14, Vcp, Vsir, Wap, Wdr20, Wdr20rt, Wdr48, Wfdc1, Wfdc10, Wfdc11, Wfdc12, Wfdc13, Wfdc15a, Wfdc15b, Wfdc16, Wfdc17, Wfdc18, Wfdc2, Wfdc21, Wfdc3, Wfdc5, Wfdc6a, Wfdc6b,
Wfdc8, Wfdc9, Wfikkn1, Wfikkn2, Xiap
